RNA transmembrane transporter activity (GO:0051033)
Mus musculus, miEAA, GO Annotations indirect mature

microRNAs (6):
mmu-miR-15a-5p mmu-miR-451a mmu-miR-669f-3p mmu-miR-466f-3p mmu-miR-186-5p mmu-miR-9-5p
